Organism: Rattus norvegicus
Source: miEAA, KEGG mature

microRNAs (36):
rno-miR-34a-5p rno-miR-181a-5p rno-miR-199a-5p rno-miR-27b-3p rno-miR-322-5p rno-miR-16-5p rno-miR-30c-5p rno-miR-363-3p rno-miR-200a-3p rno-miR-351-3p rno-miR-93-5p rno-miR-455-5p rno-miR-125a-5p rno-miR-26b-5p rno-miR-17-5p rno-miR-19b-3p rno-miR-384-5p rno-miR-18a-5p rno-let-7i-5p rno-miR-125a-3p rno-let-7a-5p rno-miR-129-5p rno-miR-290 rno-miR-9a-5p rno-miR-30a-5p
rno-miR-27a-3p rno-miR-98-5p rno-miR-106b-5p rno-miR-30b-5p rno-miR-338-3p rno-miR-29a-3p rno-miR-30c-1-3p rno-miR-133a-3p rno-miR-146a-5p rno-miR-124-3p rno-miR-21-5p

microRNA set: Hepatitis C
